response to external biotic stimulus
Homo sapiens, Gene Ontology annotations

Any process that results in a change in state or activity of a cell or an organism (in terms of movement, secretion, enzyme production, gene expression, etc.) as a result of an external biotic stimulus, an external stimulus caused by, or produced by living things.

Identifier: GO:0043207
Parent terms: is a response to external stimulus; is a response to biotic stimulus
Child terms with annotated genes: response to molecule of bacterial origin (294); response to molecule of fungal origin (4); response to other organism (1168); cellular response to external biotic stimulus (1); detection of external biotic stimulus (26)
Aspect: biological process
Further genes annotated only to more specific terms: 1169
Evidence codes: IEA electronic annotation

Genes annotated directly (2):
- GRPR (gastrin releasing peptide receptor): involved in, IEA
- GRP (gastrin releasing peptide): involved in, IEA
